Organism: Homo sapiens
Source: miEAA, miRTarBase mature

microRNAs (1):
hsa-miR-26b-5p

microRNA set: ZNHIT2
